# cell differentiation involved in kidney development

Organism: Mus musculus
Source: miEAA, miRPathDB GO Biological process mature

microRNAs (1):
mmu-miR-1949
